Organism: Danio rerio
Source: Gene Ontology annotations
Aspect: biological process
Evidence codes: IBA biological aspect of ancestor; IMP mutant phenotype

Genes annotated directly (3):
- chs4: involved in, IBA
- chs3: involved in, IBA
- chs1: acts upstream of or within, IMP PMID:25772447 | involved in, IBA

GO term: chitin biosynthetic process
The chemical reactions and pathways resulting in the formation of chitin, a linear polysaccharide consisting of beta-(1->4)-linked N-acetyl-D-glucosamine residues.
Identifier: GO:0006031
Synonyms: beta-1,4-linked N-acetylglucosamine biosynthesis; beta-1,4-linked N-acetylglucosamine biosynthetic process; chitin anabolism; chitin biosynthesis; chitin formation; chitin synthesis
Parent terms: is a aminoglycan biosynthetic process; is a chitin metabolic process; is a glucosamine-containing compound biosynthetic process
